Organism: Homo sapiens
Source: Gene Ontology annotations
Aspect: cellular component
Evidence codes: IEA electronic annotation

Genes annotated directly (1):
- TERF2 (telomeric repeat binding factor 2): part of, IEA

Further genes annotated to more specific terms (12):
- ACD (ACD shelterin complex subunit and telomerase recruitment factor)
- CTC1
- POT1 (protection of telomeres 1)
- STN1 (STN1 subunit of CST complex)
- TEN1 (TEN1 subunit of CST complex)
- TERB1
- TERF1 (telomeric repeat binding factor 1)
- TERF2IP (TERF2 interacting protein)
- TERT (telomerase reverse transcriptase)
- TINF2 (TERF1 interacting nuclear factor 2)
- XRCC5 (X-ray repair cross complementing 5)
- XRCC6 (X-ray repair cross complementing 6)

GO term: telomere cap complex
A complex of DNA and protein located at the end of a linear chromosome that protects and stabilizes a linear chromosome.
Identifier: GO:0000782
Parent terms: is a protein-DNA complex; part of chromosome, telomeric repeat region
Child terms with annotated genes: nuclear telomere cap complex (13)
